Organism: Xenopus laevis
Source: Gene Ontology annotations
Aspect: biological process
Evidence codes: IEA electronic annotation; IMP mutant phenotype; ISS sequence or structural similarity

Genes annotated directly (3):
- atl2.L (atlastin GTPase 2 L homeolog): acts upstream of or within, IMP PMID:19665976; IMP PMID:27619977; ISS; IEA
- atl2.S (atlastin GTPase 2 S homeolog): acts upstream of or within, IEA
- atl3.L (atlastin GTPase 3 L homeolog): acts upstream of or within, IEA

GO term: endoplasmic reticulum tubular network membrane organization
A process that is carried out at the cellular level which results in the assembly, arrangement of constituent parts, or disassembly of the endoplasmic reticulum (ER) tubular network membrane.
Identifier: GO:1990809
Parent terms: is a endoplasmic reticulum tubular network organization; is a endoplasmic reticulum membrane organization
